# Corpus callosum agenesis

Organism: Homo sapiens
Source: Enrichr library Rare Diseases GeneRIF Gene Lists
Set type: genes associated with a disease
Resource: https://www.ncbi.nlm.nih.gov/gene/about-generif

Genes (138):
ABCA4, AFG2A, AKT3, ALX3, ALX4, APOB, APOE, ARID1B, ARX, ASPM, BOC, C12orf57, CASK, CDK10, CDK13, CDK5RAP2, CDKL5, CDON, CHD7, CHRNA7, CKB, CPLANE1, CREB1, CRIPTO, CWF19L1,
DCC, DCX, DDHD2, DDX3X, DHCR24, DICER1, DISC1, DISP1, DLL1, DMRTA2, DPH1, EFNB1, EN2, EOMES, EPG5, EXOSC8, F10, F7, FA2H, FBXW11, FGF8, FGFR1, FOXG1, FOXH1, FRMD4A,
GAS1, GLI2, GLI3, GPC5, GPSM2, HCCS, HCN1, HNF1B, HNRNPU, IFNL3, IHH, IL23R, KANSL1, KAT6B, KCNQ2, KIF15, KIF7, KPNA7, L1CAM, LRP2, MECP2, MED12, MN1, MPL, MRPS16,
MYCN, NDE1, NFIA, NIN, NODAL, NOG, NOTCH1, NR4A3, OFD1, OTX2, PAX6, PCDH19, PDHB, PHF6, PIK3R2, PNKP, POMT2, PPP2R5D, PRRX1, PYCR1, RAB32, RAB3GAP1, RAB3GAP2, RAB7A, RNU4ATAC,
RUSC2, SHH, SHOX, SIN3A, SIX3, SLC12A6, SLC1A4, SLC25A1, SMO, SON, SOX2, SOX3, SPG11, SPRY2, STIL, SUFU, TEAD1, TGIF1, TMEM67, TUBA1A, TUBB2B, TUBB3, TWSG1, ULK4, VAV2,
VAX1, WDR4, WDR81, WWOX, YWHAE, ZBTB18, ZEB1, ZEB2, ZFYVE26, ZIC2, ZNF148, ZNF462, ZSWIM6
